Organism: Homo sapiens
Source: TFLink, small- and large-scale evidence (part 5 of 5)

Targets, continued:
SRCIN1, SRD5A1, SRD5A3, SREBF1, SREBF2, SREK1, SREK1IP1, SRF, SRFBP1, SRGAP1, SRGAP2, SRGAP2B, SRGAP2C, SRGAP3, SRGN, SRI, SRM, SRMS, SRP14, SRP19, SRP54, SRP68, SRP72, SRP9, SRPK1,
SRPK2, SRPK3, SRPRA, SRPRB, SRPX2, SRR, SRRD, SRRM1, SRRM2, SRRM3, SRRM5, SRRT, SRSF1, SRSF10, SRSF11, SRSF12, SRSF2, SRSF3, SRSF4, SRSF5, SRSF6, SRSF7, SRSF8, SRSF9, SRXN1,
SS18, SS18L1, SS18L2, SSB, SSBP1, SSBP2, SSBP3, SSBP4, SSC4D, SSC5D, SSH1, SSH2, SSH3, SSNA1, SSR1, SSR2, SSR3, SSR4, SSRP1, SSTR5, SSU72, SSUH2, SSX2IP, ST13, ST18,
ST20, ST3GAL1, ST3GAL2, ST3GAL3, ST3GAL4, ST3GAL5, ST3GAL6, ST6GAL1, ST6GALNAC2, ST6GALNAC3, ST6GALNAC4, ST6GALNAC6, ST7, ST7L, ST8SIA1, ST8SIA4, ST8SIA6, STAB1, STAC2, STAC3, STAG1, STAG2, STAG3, STAM, STAM2,
STAMBP, STAMBPL1, STAP1, STAP2, STAR, STARD10, STARD13, STARD3, STARD3NL, STARD4, STARD5, STARD6, STARD7, STARD9, STAT1, STAT2, STAT3, STAT4, STAT5A, STAT5B, STAT6, STAU1, STAU2, STC1, STC2,
STEAP1, STEAP1B, STEAP2, STEAP3, STEAP4, STEEP1, STH, STIL, STIM1, STIM2, STIMATE, STIMATE-MUSTN1, STING1, STIP1, STK10, STK11, STK11IP, STK16, STK17A, STK17B, STK24, STK25, STK26, STK3, STK31,
STK32B, STK32C, STK33, STK35, STK36, STK38, STK38L, STK39, STK4, STK40, STKLD1, STMN1, STMN3, STMND1, STMP1, STN1, STOM, STOML1, STOML2, STON1, STON2, STOX1, STOX2, STPG1, STPG2,
STPG4, STRA6, STRADA, STRADB, STRAP, STRBP, STRC, STRIP1, STRIP2, STRN, STRN3, STRN4, STT3A, STT3B, STUB1, STUM, STX10, STX11, STX12, STX16, STX16-NPEPL1, STX17, STX18, STX1A, STX1B,
STX2, STX3, STX4, STX5, STX6, STX7, STX8, STXBP1, STXBP2, STXBP3, STXBP4, STXBP5, STXBP5L, STXBP6, STYK1, STYX, STYXL1, STYXL2, SUB1, SUCLA2, SUCLG1, SUCLG2, SUCO, SUDS3, SUFU,
SUGCT, SUGP1, SUGP2, SUGT1, SULF1, SULF2, SULT1A1, SULT1A2, SULT1B1, SULT1C2, SULT1C3, SULT2A1, SULT2B1, SULT4A1, SULT6B1, SUMF1, SUMF2, SUMO1, SUMO2, SUMO3, SUN1, SUN2, SUN3, SUOX, SUPT16H,
SUPT20H, SUPT3H, SUPT4H1, SUPT5H, SUPT6H, SUPT7L, SUPV3L1, SURF1, SURF2, SURF4, SURF6, SUSD1, SUSD2, SUSD3, SUSD4, SUSD5, SUSD6, SUV39H1, SUV39H2, SUZ12, SV2A, SVBP, SVIL, SVIP, SVOP,
SWAP70, SWI5, SWSAP1, SWT1, SYAP1, SYBU, SYCE1L, SYCE2, SYCE3, SYCP1, SYCP2, SYCP2L, SYDE1, SYDE2, SYF2, SYK, SYMPK, SYN1, SYN2, SYN3, SYNC, SYNCRIP, SYNDIG1L, SYNE1, SYNE2,
SYNE3, SYNE4, SYNGAP1, SYNGR1, SYNGR2, SYNGR3, SYNGR4, SYNJ1, SYNJ2, SYNJ2BP, SYNJ2BP-COX16, SYNM, SYNPO, SYNPO2, SYNPO2L, SYNRG, SYP, SYPL1, SYPL2, SYS1, SYS1-DBNDD2, SYT1, SYT10, SYT11, SYT12,
SYT14, SYT16, SYT17, SYT3, SYT4, SYT5, SYT6, SYT7, SYT8, SYTL1, SYTL2, SYTL3, SYTL4, SYVN1, SZRD1, SZT2, TAB1, TAB2, TAB3, TACC1, TACC2, TACC3, TACO1, TACR1, TACR2,
TADA1, TADA2B, TADA3, TAF1, TAF10, TAF11, TAF12, TAF13, TAF15, TAF1A, TAF1B, TAF1C, TAF1D, TAF2, TAF3, TAF4, TAF4B, TAF5, TAF5L, TAF6, TAF6L, TAF7, TAF8, TAF9, TAF9B,
TAFA2, TAFA4, TAFAZZIN, TAGAP, TAGLN, TAGLN2, TAL1, TALDO1, TAMALIN, TAMM41, TANC1, TANC2, TANGO2, TANGO6, TANK, TAOK1, TAOK2, TAOK3, TAP1, TAP2, TAPBP, TAPBPL, TAPT1, TARBP1, TARBP2,
TARDBP, TARM1, TARS1, TARS2, TARS3, TAS1R1, TAS1R3, TAS2R14, TAS2R4, TAS2R41, TASL, TASOR, TASOR2, TASP1, TATDN1, TATDN2, TATDN3, TAX1BP1, TAX1BP3, TBATA, TBC1D1, TBC1D10A, TBC1D10B, TBC1D10C, TBC1D12,
TBC1D13, TBC1D14, TBC1D15, TBC1D16, TBC1D17, TBC1D19, TBC1D2, TBC1D20, TBC1D22A, TBC1D22B, TBC1D23, TBC1D24, TBC1D25, TBC1D26, TBC1D28, TBC1D2B, TBC1D30, TBC1D31, TBC1D32, TBC1D4, TBC1D5, TBC1D7, TBC1D8, TBC1D8B, TBC1D9,
TBC1D9B, TBCA, TBCB, TBCC, TBCCD1, TBCD, TBCE, TBCEL, TBCK, TBK1, TBKBP1, TBL1X, TBL1XR1, TBL2, TBL3, TBP, TBPL1, TBX1, TBX10, TBX15, TBX18, TBX2, TBX20, TBX21, TBX3,
TBX6, TBXAS1, TBXT, TC2N, TCAF1, TCAF2C, TCAIM, TCAP, TCEA1, TCEA2, TCEA3, TCEAL1, TCEAL3, TCEAL4, TCEAL8, TCEAL9, TCEANC, TCEANC2, TCERG1, TCF12, TCF15, TCF19, TCF20, TCF25, TCF3,
TCF4, TCF7, TCF7L1, TCF7L2, TCFL5, TCHP, TCIRG1, TCL1A, TCN2, TCOF1, TCP1, TCP11, TCP11L1, TCP11L2, TCTA, TCTN1, TCTN2, TCTN3, TDG, TDH, TDP1, TDP2, TDRD10, TDRD3, TDRD5,
TDRD7, TDRKH, TDRP, TEAD1, TEAD2, TEAD3, TEAD4, TEC, TECPR1, TECPR2, TECR, TECTB, TEDC1, TEDC2, TEF, TEFM, TEK, TEKT1, TEKT5, TEKTL1, TELO2, TEN1, TENM2, TENM3, TENM4,
TENT2, TENT4A, TENT4B, TENT5A, TENT5B, TENT5C, TEP1, TEPSIN, TERB2, TERF1, TERF2, TERF2IP, TERT, TES, TESC, TESK1, TESK2, TESMIN, TESPA1, TET1, TET2, TET3, TEX10, TEX14, TEX15,
TEX19, TEX2, TEX22, TEX261, TEX264, TEX28, TEX30, TEX38, TEX48, TEX9, TF, TFAM, TFAP2A, TFAP2C, TFAP2E, TFAP4, TFB1M, TFB2M, TFCP2, TFCP2L1, TFDP1, TFDP2, TFE3, TFEB, TFEC,
TFF1, TFG, TFIP11, TFPI, TFPI2, TFPT, TFR2, TFRC, TG, TGDS, TGFA, TGFB1, TGFB1I1, TGFB2, TGFB3, TGFBI, TGFBR1, TGFBR2, TGFBR3, TGFBRAP1, TGIF1, TGIF2, TGIF2-RAB5IF, TGM1, TGM2,
TGM5, TGOLN2, TGS1, THADA, THAP1, THAP10, THAP11, THAP12, THAP2, THAP3, THAP4, THAP5, THAP6, THAP7, THAP8, THAP9, THBD, THBS1, THBS3, THBS4, THEM4, THEM6, THG1L, THNSL1, THNSL2,
THOC1, THOC2, THOC3, THOC5, THOC6, THOC7, THOP1, THPO, THRA, THRAP3, THRB, THSD1, THSD4, THSD7A, THTPA, THUMPD1, THUMPD2, THUMPD3, THY1, THYN1, TIA1, TIAL1, TIAM1, TIAM2, TICAM1,
TICAM2, TICRR, TIFA, TIFAB, TIGAR, TIGD1, TIGD2, TIGD3, TIGD4, TIGD5, TIGD6, TIGD7, TIGIT, TIMCC, TIMELESS, TIMM10, TIMM10B, TIMM13, TIMM17A, TIMM17B, TIMM21, TIMM22, TIMM23, TIMM23B, TIMM29,
TIMM44, TIMM50, TIMM8A, TIMM8B, TIMM9, TIMMDC1, TIMP1, TIMP2, TIMP3, TINAGL1, TINF2, TIPARP, TIPE1, TIPIN, TIPRL, TIRAP, TJAP1, TJP1, TJP2, TJP3, TK1, TK2, TKFC, TKT, TKTL1,
TLCD1, TLCD2, TLCD3A, TLCD3B, TLCD4, TLCD4-RWDD3, TLCD5, TLDC2, TLE1, TLE2, TLE3, TLE4, TLE5, TLE6, TLK1, TLK2, TLL1, TLL2, TLN1, TLN2, TLNRD1, TLR1, TLR3, TLR4, TLR5,
TLR6, TLR9, TLX1, TLX2, TM2D1, TM2D2, TM2D3, TM4SF1, TM4SF19, TM4SF4, TM4SF5, TM6SF1, TM7SF2, TM7SF3, TM9SF1, TM9SF2, TM9SF3, TM9SF4, TMA16, TMA7, TMBIM1, TMBIM4, TMBIM6, TMC1, TMC4,
TMC6, TMC7, TMC8, TMCC1, TMCC2, TMCC3, TMCO1, TMCO2, TMCO4, TMCO6, TMED1, TMED10, TMED2, TMED3, TMED4, TMED5, TMED7, TMED8, TMED9, TMEFF1, TMEFF2, TMEM100, TMEM101, TMEM102, TMEM105,
TMEM106A, TMEM106B, TMEM106C, TMEM107, TMEM108, TMEM109, TMEM11, TMEM115, TMEM116, TMEM117, TMEM119, TMEM120A, TMEM120B, TMEM121, TMEM121B, TMEM123, TMEM126A, TMEM126B, TMEM127, TMEM128, TMEM129, TMEM130, TMEM131, TMEM131L, TMEM132A,
TMEM132B, TMEM132E, TMEM134, TMEM135, TMEM138, TMEM139, TMEM140, TMEM141, TMEM143, TMEM144, TMEM145, TMEM147, TMEM14A, TMEM14B, TMEM14C, TMEM150A, TMEM150B, TMEM150C, TMEM154, TMEM156, TMEM158, TMEM160, TMEM161A, TMEM161B, TMEM163,
TMEM164, TMEM165, TMEM167A, TMEM167B, TMEM168, TMEM169, TMEM17, TMEM170A, TMEM170B, TMEM175, TMEM176A, TMEM176B, TMEM177, TMEM178B, TMEM179, TMEM179B, TMEM18, TMEM181, TMEM182, TMEM183A, TMEM184A, TMEM184B, TMEM184C, TMEM185A, TMEM185B,
TMEM186, TMEM187, TMEM190, TMEM191B, TMEM191C, TMEM192, TMEM198, TMEM200A, TMEM200B, TMEM201, TMEM203, TMEM204, TMEM205, TMEM208, TMEM209, TMEM214, TMEM216, TMEM217, TMEM218, TMEM219, TMEM220, TMEM221, TMEM222, TMEM223, TMEM229B,
TMEM230, TMEM231, TMEM232, TMEM234, TMEM237, TMEM238, TMEM242, TMEM243, TMEM245, TMEM247, TMEM248, TMEM25, TMEM250, TMEM253, TMEM254, TMEM255A, TMEM255B, TMEM256, TMEM256-PLSCR3, TMEM258, TMEM259, TMEM26, TMEM260, TMEM263, TMEM266,
TMEM267, TMEM268, TMEM271, TMEM272, TMEM273, TMEM278, TMEM33, TMEM35B, TMEM37, TMEM38A, TMEM38B, TMEM39A, TMEM39B, TMEM40, TMEM41A, TMEM41B, TMEM42, TMEM43, TMEM44, TMEM45A, TMEM45B, TMEM50A, TMEM50B, TMEM51, TMEM52,
TMEM52B, TMEM53, TMEM59, TMEM59L, TMEM60, TMEM62, TMEM63A, TMEM63B, TMEM63C, TMEM64, TMEM65, TMEM67, TMEM68, TMEM69, TMEM70, TMEM71, TMEM74, TMEM74B, TMEM78, TMEM79, TMEM80, TMEM82, TMEM86A, TMEM87A, TMEM87B,
TMEM8B, TMEM9, TMEM91, TMEM92, TMEM94, TMEM95, TMEM97, TMEM98, TMEM9B, TMF1, TMIE, TMIGD3, TMLHE, TMOD1, TMOD2, TMOD3, TMPO, TMPPE, TMPRSS15, TMPRSS3, TMPRSS5, TMSB10, TMSB15A, TMSB15B, TMSB4X,
TMT1A, TMT1B, TMTC1, TMTC2, TMTC3, TMTC4, TMUB1, TMUB2, TMX1, TMX2, TMX3, TMX4, TNC, TNF, TNFAIP1, TNFAIP2, TNFAIP3, TNFAIP6, TNFAIP8, TNFRSF10A, TNFRSF10B, TNFRSF10C, TNFRSF10D, TNFRSF12A, TNFRSF13C,
TNFRSF14, TNFRSF17, TNFRSF18, TNFRSF19, TNFRSF1A, TNFRSF1B, TNFRSF21, TNFRSF8, TNFRSF9, TNFSF10, TNFSF12, TNFSF13, TNFSF13B, TNFSF14, TNFSF15, TNFSF4, TNFSF8, TNFSF9, TNIK, TNIP1, TNIP2, TNK1, TNK2, TNKS, TNKS2,
TNNC2, TNNI2, TNNI3, TNNI3K, TNNT1, TNPO1, TNPO2, TNPO3, TNRC18, TNRC6A, TNRC6B, TNRC6C, TNS1, TNS2, TNS3, TNS4, TNXB, TOB1, TOB2, TOE1, TOGARAM1, TOGARAM2, TOLLIP, TOM1, TOM1L1,
TOM1L2, TOMM20, TOMM20L, TOMM22, TOMM34, TOMM40, TOMM40L, TOMM5, TOMM6, TOMM7, TOMM70, TONSL, TOP1, TOP1MT, TOP2A, TOP2B, TOP3A, TOP3B, TOP6BL, TOPBP1, TOPORS, TOR1A, TOR1AIP1, TOR1AIP2, TOR1B,
TOR2A, TOR3A, TOR4A, TOX, TOX2, TOX3, TOX4, TP53, TP53BP1, TP53BP2, TP53I11, TP53I13, TP53I3, TP53INP1, TP53INP2, TP53RK, TP53TG5, TP73, TPBG, TPCN1, TPCN2, TPD52, TPD52L1, TPD52L2, TPGS1,
TPGS2, TPH1, TPH2, TPI1, TPK1, TPM1, TPM2, TPM3, TPM4, TPMT, TPP1, TPP2, TPPP, TPPP3, TPR, TPRA1, TPRG1, TPRG1L, TPRKB, TPRN, TPSG1, TPST1, TPST2, TPT1, TPTE,
TPX2, TRA2A, TRA2B, TRABD, TRABD2A, TRAC, TRADD, TRAF1, TRAF2, TRAF3, TRAF3IP2, TRAF3IP3, TRAF4, TRAF5, TRAF6, TRAF7, TRAFD1, TRAIP, TRAJ10, TRAJ11, TRAJ12, TRAJ26, TRAJ3, TRAJ37, TRAJ38,
TRAJ4, TRAJ53, TRAJ54, TRAJ59, TRAJ7, TRAK1, TRAK2, TRAM1, TRAM1L1, TRAM2, TRANK1, TRAP1, TRAPPC1, TRAPPC10, TRAPPC11, TRAPPC12, TRAPPC13, TRAPPC14, TRAPPC2, TRAPPC2B, TRAPPC2L, TRAPPC3, TRAPPC4, TRAPPC5, TRAPPC6A,
TRAPPC6B, TRAPPC8, TRAPPC9, TRAV1-1, TRAV41, TRBJ2-1, TRBJ2-2, TRBV12-5, TRBV13, TRBV27, TRBV29-1, TRBV3-1, TRBV30, TRDJ1, TRDMT1, TRDV2, TREH, TREM1, TREML2, TRERF1, TREX1, TREX2, TRGJ1, TRGJP2, TRGV1,
TRGV10, TRGV3, TRGV8, TRHDE, TRIAP1, TRIB1, TRIB2, TRIB3, TRIM11, TRIM13, TRIM14, TRIM15, TRIM16, TRIM16L, TRIM2, TRIM21, TRIM22, TRIM23, TRIM24, TRIM25, TRIM26, TRIM27, TRIM28, TRIM29, TRIM3,
TRIM31, TRIM32, TRIM33, TRIM34, TRIM35, TRIM36, TRIM37, TRIM38, TRIM39, TRIM4, TRIM41, TRIM44, TRIM45, TRIM46, TRIM47, TRIM49D1, TRIM5, TRIM50, TRIM51, TRIM52, TRIM54, TRIM56, TRIM58, TRIM59, TRIM6,
TRIM6-TRIM34, TRIM61, TRIM62, TRIM63, TRIM65, TRIM66, TRIM67, TRIM68, TRIM69, TRIM7, TRIM71, TRIM8, TRIM9, TRIML2, TRIO, TRIOBP, TRIP10, TRIP11, TRIP12, TRIP13, TRIP4, TRIP6, TRIQK, TRIR, TRIT1,
TRMO, TRMT1, TRMT10A, TRMT10B, TRMT10C, TRMT11, TRMT112, TRMT13, TRMT1L, TRMT2A, TRMT2B, TRMT44, TRMT5, TRMT6, TRMT61A, TRMT61B, TRMT9B, TRMU, TRNAU1AP, TRNP1, TRNT1, TROAP, TRPA1, TRPC1, TRPC4,
TRPC4AP, TRPC5OS, TRPC7, TRPM1, TRPM2, TRPM3, TRPM4, TRPM6, TRPM7, TRPM8, TRPS1, TRPT1, TRPV2, TRPV3, TRRAP, TRUB1, TRUB2, TSACC, TSC1, TSC2, TSC22D1, TSC22D2, TSC22D3, TSC22D4, TSEN15,
TSEN2, TSEN34, TSEN54, TSFM, TSG101, TSGA10, TSGA13, TSHR, TSHZ1, TSHZ2, TSHZ3, TSKU, TSLIG1, TSLIG2, TSLIG3A, TSLIG3B, TSLIG3C, TSLP, TSN, TSNARE1, TSNAX, TSNAX-DISC1, TSNAXIP1, TSPAN1, TSPAN10,
TSPAN12, TSPAN13, TSPAN14, TSPAN15, TSPAN17, TSPAN18, TSPAN19, TSPAN2, TSPAN3, TSPAN31, TSPAN32, TSPAN33, TSPAN4, TSPAN5, TSPAN6, TSPAN9, TSPO, TSPOAP1, TSPYL1, TSPYL2, TSPYL4, TSPYL5, TSR1, TSR2, TSR3,
TSSC4, TSSK3, TSSK6, TST, TSTD1, TSTD2, TSTD3P, TTBK1, TTBK2, TTC1, TTC12, TTC13, TTC14, TTC16, TTC17, TTC19, TTC21A, TTC21B, TTC23, TTC23L, TTC24, TTC27, TTC28, TTC29, TTC3,
TTC31, TTC32, TTC33, TTC34, TTC38, TTC39A, TTC39B, TTC39C, TTC4, TTC5, TTC6, TTC7A, TTC7B, TTC8, TTC9B, TTC9C, TTF1, TTF2, TTI1, TTI2, TTK, TTL, TTLL1, TTLL11, TTLL12,
TTLL13, TTLL3, TTLL4, TTLL5, TTLL6, TTLL7, TTLL9, TTN, TTPA, TTPAL, TTR, TTYH1, TTYH2, TTYH3, TUB, TUBA1A, TUBA1B, TUBA1C, TUBA4A, TUBA4B, TUBA8, TUBB, TUBB2A, TUBB2B, TUBB3,
TUBB4A, TUBB4B, TUBB6, TUBB8, TUBD1, TUBE1, TUBG1, TUBG2, TUBGCP2, TUBGCP3, TUBGCP4, TUBGCP5, TUBGCP6, TUFM, TUFT1, TULP3, TULP4, TUSC1, TUSC2, TUSC3, TUT1, TUT4, TUT7, TVP23A, TVP23B,
TVP23C, TWF1, TWF2, TWIST1, TWIST2, TWNK, TWSG1, TXLNA, TXLNB, TXLNG, TXN, TXN2, TXNDC11, TXNDC12, TXNDC15, TXNDC16, TXNDC17, TXNDC5, TXNDC9, TXNIP, TXNL1, TXNL4A, TXNL4B, TXNRD1, TXNRD2,
TXNRD3, TYK2, TYMP, TYMS, TYRO3, TYROBP, TYSND1, TYW1, TYW1B, TYW2, TYW3, TYW5, TZMP1, U2AF1, U2AF1L4, U2AF2, U2SURP, UACA, UAP1, UAP1L1, UBA1, UBA2, UBA3, UBA5, UBA52,
UBA6, UBA7, UBAC1, UBAC2, UBALD1, UBALD2, UBAP1, UBAP1L, UBAP2, UBAP2L, UBASH3A, UBASH3B, UBB, UBC, UBE2A, UBE2B, UBE2C, UBE2D1, UBE2D2, UBE2D3, UBE2D4, UBE2E1, UBE2E2, UBE2E3, UBE2F,
UBE2F-SCLY, UBE2G1, UBE2G2, UBE2H, UBE2I, UBE2J1, UBE2J2, UBE2K, UBE2L3, UBE2L5, UBE2L6, UBE2M, UBE2N, UBE2O, UBE2Q1, UBE2Q2, UBE2R2, UBE2S, UBE2T, UBE2V1, UBE2V2, UBE2W, UBE2Z, UBE3A, UBE3B,
UBE3C, UBE3D, UBE4A, UBE4B, UBFD1, UBIAD1, UBL3, UBL4A, UBL5, UBL7, UBN1, UBN2, UBOX5, UBP1, UBQLN1, UBQLN2, UBQLN4, UBR1, UBR2, UBR3, UBR4, UBR5, UBR7, UBTD1, UBTD2,
UBTF, UBXN1, UBXN10, UBXN11, UBXN2A, UBXN2B, UBXN4, UBXN6, UBXN7, UBXN8, UCHL1, UCHL3, UCHL5, UCK1, UCK2, UCKL1, UCN, UCN2, UCN3, UCP2, UEVLD, UFC1, UFD1, UFL1, UFM1,
UFSP1, UFSP2, UGCG, UGDH, UGGT1, UGGT2, UGP2, UGT2A3, UGT2B10, UGT8, UHMK1, UHRF1, UHRF2, UIMC1, ULBP1, ULBP2, ULBP3, ULK1, ULK2, ULK3, ULK4, UMAD1, UMODL1, UMPS, UNC119,
UNC119B, UNC13A, UNC13B, UNC13D, UNC45A, UNC50, UNC5A, UNC5B, UNC5C, UNC5CL, UNC79, UNC80, UNC93B1, UNG, UNK, UNKL, UPF1, UPF2, UPF3A, UPF3B, UPK2, UPK3B, UPK3BL1, UPP1, UPP2,
UPRT, UQCC1, UQCC2, UQCC3, UQCC4, UQCC5, UQCC6, UQCR10, UQCR11, UQCRB, UQCRC1, UQCRC2, UQCRH, UQCRHL, UQCRQ, URB1, URB2, URGCP, URGCP-MRPS24, URI1, URM1, UROD, UROS, USB1, USE1,
USF1, USF2, USF3, USH1G, USHBP1, USO1, USP1, USP10, USP11, USP12, USP13, USP14, USP15, USP16, USP18, USP19, USP2, USP20, USP21, USP22, USP24, USP25, USP27X, USP28, USP3,
USP30, USP31, USP32, USP33, USP34, USP35, USP36, USP37, USP38, USP39, USP4, USP40, USP41P, USP42, USP43, USP44, USP45, USP46, USP47, USP48, USP49, USP5, USP51, USP53, USP54,
USP6NL, USP7, USP8, USP9X, USPL1, UST, UTP11, UTP14A, UTP15, UTP18, UTP20, UTP23, UTP25, UTP3, UTP4, UTP6, UTRN, UTS2B, UVRAG, UVSSA, UXS1, UXT, VAC14, VAMP1, VAMP2,
VAMP3, VAMP4, VAMP5, VAMP7, VAMP8, VANGL1, VANGL2, VAPA, VAPB, VARS1, VARS2, VASH1, VASH2, VASN, VASP, VAT1, VAT1L, VAV1, VAV2, VAV3, VAX1, VAX2, VBP1, VCAM1, VCF1,
VCF2, VCL, VCP, VCPIP1, VCPKMT, VDAC1, VDAC2, VDAC3, VDR, VEGFA, VEGFB, VEGFC, VEPH1, VEZF1, VEZT, VGF, VGLL2, VGLL3, VGLL4, VHL, VILL, VIM, VIP, VIPAS39, VIPR1,
VIPR2, VIRMA, VKORC1, VKORC1L1, VLDLR, VMA12, VMA21, VMA22, VMAC, VMP1, VNN1, VNN2, VNN3P, VOPP1, VPREB3, VPS11, VPS13A, VPS13B, VPS13C, VPS13D, VPS16, VPS18, VPS25, VPS26A, VPS26B,
VPS26C, VPS28, VPS29, VPS33A, VPS33B, VPS35, VPS35L, VPS36, VPS37A, VPS37B, VPS37C, VPS37D, VPS39, VPS41, VPS45, VPS4A, VPS4B, VPS50, VPS51, VPS52, VPS53, VPS54, VPS72, VPS8, VPS9D1,
VRK1, VRK2, VRK3, VRTN, VSIG10, VSIG10L, VSIG8, VSIR, VSNL1, VSTM2L, VSX1, VTA1, VTI1A, VTI1B, VTN, VWA1, VWA3A, VWA3B, VWA5A, VWA5B1, VWA5B2, VWA7, VWA8, VWC2L, VWCE,
VWDE, VXN, WAC, WAPL, WARS1, WARS2, WAS, WASF1, WASF2, WASF3, WASHC2A, WASHC2C, WASHC3, WASHC4, WASHC5, WASL, WBP1, WBP11, WBP1L, WBP2, WBP2NL, WBP4, WDCP, WDFY1, WDFY2,
WDFY3, WDFY4, WDHD1, WDPCP, WDR1, WDR11, WDR12, WDR13, WDR17, WDR18, WDR19, WDR20, WDR24, WDR25, WDR26, WDR27, WDR3, WDR31, WDR33, WDR35, WDR36, WDR37, WDR38, WDR4, WDR41,
WDR43, WDR44, WDR45, WDR45B, WDR46, WDR47, WDR48, WDR49, WDR5, WDR53, WDR54, WDR55, WDR59, WDR5B, WDR6, WDR62, WDR7, WDR70, WDR73, WDR74, WDR75, WDR76, WDR77, WDR81, WDR82,
WDR83, WDR83OS, WDR87, WDR89, WDR90, WDR91, WDR93, WDSUB1, WDTC1, WEE1, WFDC1, WFDC2, WFDC3, WFIKKN1, WFS1, WHAMM, WHR1, WHRN, WIF1, WIPF1, WIPF2, WIPF3, WIPI1, WIPI2, WIZ,
WNK1, WNK2, WNK3, WNK4, WNT1, WNT10A, WNT10B, WNT11, WNT2, WNT2B, WNT4, WNT5A, WNT5B, WNT6, WNT9A, WNT9B, WRAP53, WRAP73, WRN, WRNIP1, WSB1, WSB2, WSCD2, WT1, WTAP,
WTIP, WWC1, WWC2, WWC3, WWOX, WWP1, WWP2, WWTR1, XAB2, XBP1, XDH, XIAP, XIRP1, XK, XKR4, XKR5, XKR6, XKR7, XKR8, XKR9, XKRX, XPA, XPC, XPNPEP1, XPNPEP3,
XPO1, XPO4, XPO5, XPO6, XPO7, XPOT, XPR1, XRCC1, XRCC2, XRCC3, XRCC4, XRCC5, XRCC6, XRN1, XRN2, XRRA1, XTBD1, XXYLT1, XYLB, XYLT1, XYLT2, YAE1, YAF2, YAP1, YARS1,
YARS2, YBEY, YBX1, YBX2, YBX3, YDJC, YEATS2, YEATS4, YES1, YIF1A, YIF1B, YIPF1, YIPF2, YIPF3, YIPF4, YIPF5, YIPF6, YIPF7, YJU2, YJU2B, YKT6, YLPM1, YME1L1, YOD1, YPEL1,
YPEL2, YPEL3, YPEL4, YPEL5, YRDC, YTHDC1, YTHDC2, YTHDF1, YTHDF2, YTHDF3, YWHAB, YWHAE, YWHAG, YWHAH, YWHAQ, YWHAZ, YY1, YY1AP1, ZACN, ZAP70, ZAR1L, ZBBX, ZBED1, ZBED11, ZBED3,
ZBED4, ZBED5, ZBED6, ZBED8, ZBED8L, ZBP1, ZBTB1, ZBTB10, ZBTB11, ZBTB12, ZBTB14, ZBTB17, ZBTB18, ZBTB2, ZBTB20, ZBTB21, ZBTB22, ZBTB24, ZBTB25, ZBTB26, ZBTB3, ZBTB33, ZBTB34, ZBTB35, ZBTB37,
ZBTB38, ZBTB39, ZBTB4, ZBTB40, ZBTB41, ZBTB42, ZBTB43, ZBTB44, ZBTB45, ZBTB47, ZBTB48, ZBTB49, ZBTB5, ZBTB6, ZBTB7A, ZBTB7B, ZBTB7C, ZBTB8A, ZBTB8B, ZBTB9, ZC2HC1A, ZC2HC1C, ZC3H10, ZC3H11A, ZC3H12A,
ZC3H12C, ZC3H12D, ZC3H13, ZC3H14, ZC3H15, ZC3H18, ZC3H3, ZC3H4, ZC3H6, ZC3H7A, ZC3H7B, ZC3H8, ZC3HAV1, ZC3HAV1L, ZC3HC1, ZC4H2, ZCCHC12, ZCCHC14, ZCCHC17, ZCCHC18, ZCCHC2, ZCCHC24, ZCCHC4, ZCCHC7, ZCCHC8,
ZCCHC9, ZCRB1, ZCWPW1, ZCWPW2, ZDBF2, ZDHHC1, ZDHHC12, ZDHHC13, ZDHHC14, ZDHHC15, ZDHHC16, ZDHHC17, ZDHHC18, ZDHHC19, ZDHHC2, ZDHHC20, ZDHHC21, ZDHHC23, ZDHHC24, ZDHHC3, ZDHHC4, ZDHHC5, ZDHHC6, ZDHHC7, ZDHHC8,
ZDHHC9, ZEB1, ZEB2, ZER1, ZFAND1, ZFAND2A, ZFAND2B, ZFAND3, ZFAND4, ZFAND5, ZFAND6, ZFAT, ZFC3H1, ZFHX2, ZFHX3, ZFHX4, ZFP1, ZFP14, ZFP2, ZFP28, ZFP3, ZFP30, ZFP36, ZFP36L1, ZFP36L2,
ZFP37, ZFP41, ZFP57, ZFP62, ZFP64, ZFP69, ZFP69B, ZFP82, ZFP90, ZFP91, ZFP91-CNTF, ZFPL1, ZFPM1, ZFPM2, ZFR, ZFR2, ZFTA, ZFTRAF1, ZFX, ZFY, ZFYVE1, ZFYVE16, ZFYVE19, ZFYVE21, ZFYVE26,
ZFYVE27, ZFYVE28, ZFYVE9, ZGLP1, ZGPAT, ZGRF1, ZHX1, ZHX1-C8orf76, ZHX2, ZHX3, ZIC1, ZIC2, ZIC3, ZIC4, ZIK1, ZIM2, ZKSCAN1, ZKSCAN2, ZKSCAN3, ZKSCAN4, ZKSCAN5, ZKSCAN7, ZKSCAN8, ZMAT1, ZMAT2,
ZMAT3, ZMAT5, ZMIZ1, ZMIZ2, ZMPSTE24, ZMYM1, ZMYM2, ZMYM3, ZMYM4, ZMYM5, ZMYM6, ZMYND11, ZMYND12, ZMYND15, ZMYND19, ZMYND8, ZNF10, ZNF100, ZNF101, ZNF106, ZNF107, ZNF112, ZNF114, ZNF117, ZNF12,
ZNF121, ZNF132, ZNF133, ZNF134, ZNF135, ZNF136, ZNF138, ZNF14, ZNF140, ZNF141, ZNF142, ZNF143, ZNF146, ZNF148, ZNF154, ZNF155, ZNF16, ZNF160, ZNF165, ZNF169, ZNF17, ZNF174, ZNF175, ZNF177, ZNF18,
ZNF180, ZNF181, ZNF182, ZNF184, ZNF185, ZNF189, ZNF19, ZNF195, ZNF197, ZNF2, ZNF20, ZNF200, ZNF202, ZNF205, ZNF207, ZNF211, ZNF212, ZNF213, ZNF214, ZNF215, ZNF217, ZNF219, ZNF221, ZNF222, ZNF223,
ZNF224, ZNF225, ZNF226, ZNF227, ZNF229, ZNF23, ZNF230, ZNF232, ZNF233, ZNF234, ZNF235, ZNF236, ZNF239, ZNF24, ZNF248, ZNF25, ZNF250, ZNF251, ZNF253, ZNF254, ZNF256, ZNF26, ZNF260, ZNF263, ZNF264,
ZNF266, ZNF267, ZNF268, ZNF273, ZNF274, ZNF275, ZNF276, ZNF277, ZNF28, ZNF280A, ZNF280B, ZNF280C, ZNF280D, ZNF281, ZNF282, ZNF283, ZNF284, ZNF285, ZNF286A, ZNF286B, ZNF287, ZNF292, ZNF296, ZNF3, ZNF30,
ZNF300, ZNF302, ZNF304, ZNF311, ZNF316, ZNF317, ZNF318, ZNF319, ZNF32, ZNF320, ZNF321P, ZNF322, ZNF324, ZNF324B, ZNF326, ZNF329, ZNF331, ZNF333, ZNF334, ZNF335, ZNF337, ZNF33A, ZNF33B, ZNF34, ZNF341,
ZNF343, ZNF345, ZNF346, ZNF347, ZNF35, ZNF350, ZNF354A, ZNF354B, ZNF354C, ZNF358, ZNF362, ZNF365, ZNF366, ZNF367, ZNF37A, ZNF382, ZNF383, ZNF384, ZNF385A, ZNF385B, ZNF385C, ZNF391, ZNF394, ZNF395, ZNF396,
ZNF397, ZNF398, ZNF404, ZNF407, ZNF408, ZNF41, ZNF410, ZNF414, ZNF415, ZNF416, ZNF417, ZNF418, ZNF419, ZNF420, ZNF423, ZNF425, ZNF426, ZNF428, ZNF429, ZNF43, ZNF430, ZNF431, ZNF432, ZNF433, ZNF436,
ZNF438, ZNF439, ZNF44, ZNF440, ZNF441, ZNF442, ZNF443, ZNF444, ZNF445, ZNF446, ZNF449, ZNF45, ZNF451, ZNF454, ZNF460, ZNF461, ZNF462, ZNF467, ZNF468, ZNF470, ZNF471, ZNF473, ZNF474, ZNF48, ZNF480,
ZNF483, ZNF484, ZNF485, ZNF487, ZNF488, ZNF490, ZNF491, ZNF493, ZNF496, ZNF497, ZNF500, ZNF501, ZNF502, ZNF503, ZNF506, ZNF507, ZNF510, ZNF511, ZNF511-PRAP1, ZNF512, ZNF512B, ZNF513, ZNF514, ZNF516, ZNF517,
ZNF518A, ZNF518B, ZNF519, ZNF521, ZNF524, ZNF525, ZNF526, ZNF527, ZNF528, ZNF529, ZNF530, ZNF532, ZNF536, ZNF540, ZNF543, ZNF544, ZNF546, ZNF547, ZNF548, ZNF549, ZNF550, ZNF551, ZNF552, ZNF554, ZNF555,
ZNF556, ZNF557, ZNF558, ZNF559, ZNF561, ZNF562, ZNF563, ZNF564, ZNF565, ZNF566, ZNF567, ZNF568, ZNF569, ZNF57, ZNF570, ZNF571, ZNF572, ZNF573, ZNF574, ZNF575, ZNF576, ZNF577, ZNF578, ZNF579, ZNF580,
ZNF581, ZNF582, ZNF583, ZNF584, ZNF585A, ZNF585B, ZNF586, ZNF587, ZNF587B, ZNF589, ZNF592, ZNF593, ZNF594, ZNF596, ZNF597, ZNF598, ZNF599, ZNF600, ZNF605, ZNF606, ZNF607, ZNF608, ZNF609, ZNF610, ZNF611,
ZNF613, ZNF614, ZNF615, ZNF616, ZNF618, ZNF619, ZNF620, ZNF621, ZNF622, ZNF623, ZNF624, ZNF625, ZNF625-ZNF20, ZNF626, ZNF627, ZNF628, ZNF629, ZNF630, ZNF638, ZNF639, ZNF641, ZNF644, ZNF646, ZNF649, ZNF652,
ZNF653, ZNF654, ZNF655, ZNF658, ZNF66, ZNF660, ZNF662, ZNF664, ZNF665, ZNF667, ZNF668, ZNF669, ZNF670, ZNF670-ZNF695, ZNF671, ZNF672, ZNF674, ZNF675, ZNF677, ZNF678, ZNF680, ZNF682, ZNF684, ZNF687, ZNF688,
ZNF689, ZNF69, ZNF691, ZNF692, ZNF695, ZNF696, ZNF697, ZNF699, ZNF7, ZNF70, ZNF700, ZNF701, ZNF703, ZNF704, ZNF705A, ZNF706, ZNF707, ZNF708, ZNF709, ZNF71, ZNF710, ZNF711, ZNF713, ZNF714, ZNF717,
ZNF718, ZNF721, ZNF724, ZNF726, ZNF730, ZNF736, ZNF737, ZNF738, ZNF74, ZNF740, ZNF746, ZNF747, ZNF749, ZNF75A, ZNF75D, ZNF76, ZNF761, ZNF763, ZNF764, ZNF765, ZNF766, ZNF768, ZNF77, ZNF770, ZNF771,
ZNF772, ZNF773, ZNF774, ZNF775, ZNF776, ZNF778, ZNF780A, ZNF780B, ZNF781, ZNF782, ZNF783, ZNF784, ZNF785, ZNF786, ZNF787, ZNF789, ZNF79, ZNF790, ZNF791, ZNF792, ZNF793, ZNF799, ZNF8, ZNF800, ZNF804A,
ZNF805, ZNF808, ZNF81, ZNF814, ZNF816, ZNF821, ZNF823, ZNF827, ZNF829, ZNF83, ZNF830, ZNF831, ZNF835, ZNF836, ZNF837, ZNF839, ZNF84, ZNF841, ZNF843, ZNF844, ZNF845, ZNF846, ZNF85, ZNF850, ZNF852,
ZNF853, ZNF860, ZNF862, ZNF865, ZNF875, ZNF878, ZNF879, ZNF880, ZNF888, ZNF891, ZNF91, ZNF92, ZNF93, ZNFX1, ZNG1A, ZNG1B, ZNG1C, ZNG1E, ZNHIT1, ZNHIT2, ZNHIT3, ZNHIT6, ZNRD2, ZNRF1, ZNRF2,
ZNRF3, ZP3, ZPBP, ZPR1, ZRANB2, ZRANB3, ZRSR2, ZSCAN1, ZSCAN10, ZSCAN12, ZSCAN16, ZSCAN18, ZSCAN2, ZSCAN20, ZSCAN21, ZSCAN22, ZSCAN23, ZSCAN25, ZSCAN26, ZSCAN29, ZSCAN30, ZSCAN31, ZSCAN32, ZSCAN5A, ZSCAN9,
ZSWIM1, ZSWIM2, ZSWIM3, ZSWIM4, ZSWIM5, ZSWIM6, ZSWIM7, ZSWIM8, ZSWIM9, ZUP1, ZW10, ZWILCH, ZWINT, ZXDC, ZYG11A, ZYG11B, ZYX, ZZEF1, ZZZ3

Transcription factor: KMT2B (lysine methyltransferase 2B)
